microRNA set: mmu00450 Selenoamino acid metabolism
Species: Mus musculus
Database: miEAA, miRWalk Pathways mature

microRNAs (10):
- mmu-miR-149-5p
- mmu-miR-15a-5p
- mmu-miR-19b-3p
- mmu-miR-26a-5p
- mmu-miR-301b-3p
- mmu-miR-34b-5p
- mmu-miR-362-5p
- mmu-miR-425-5p
- mmu-miR-541-5p
- mmu-miR-9-5p
